Relations of Homo sapiens PML in curated interaction databases, through Pathway Commons (part 2 of 2)

PML interacts with NDUFA2 (IntAct/BioGRID) [PMID 28514442, 33961781]; NDUFS1 (IntAct/BioGRID) [PMID 28514442, 30833792, 33961781]; NEDD1 (BioGRID) [PMID 34795231]; NEK4 (IntAct/BioGRID) [PMID 25798074]; NELFA (BioGRID) [PMID 34795231]; NELFE (BioGRID) [PMID 34795231]; NF1 (IntAct/BioGRID) [PMID 22293200]; NFATC1 (BioGRID) [PMID 18246125]; NFE2L2 (IntAct) [PMID 28777872]; NFKB1 (IntAct/BioGRID) [PMID 21988832]; NFRKB (BioGRID) [PMID 34795231]; NIBAN2 (BioGRID) [PMID 34795231]; NIPSNAP2 (BioGRID) [PMID 31536960]; NKX2-1 (BioGRID) [PMID 10617585]; NNMT (BioGRID) [PMID 34795231]; NONO (BioGRID) [PMID 34795231]; NOSIP (BioGRID) [PMID 34795231]; NPAS2 (BioGRID) [PMID 11439184]; NPM1 (BioGRID) [PMID 10610177, 10882117, 11050004, 16540467, 17560333, 18073335 and 3 more]; NR0B2 (BioGRID) [PMID 8650544, 9773978]; NR1H2 (BioGRID) [PMID 15604093]; NR1I3 (BioGRID) [PMID 26407237]; NR2C1 (BioGRID) [PMID 19204783, 21360626, 32296183, 34795231]; NR2C2 (BioGRID) [PMID 34795231]; NR2E3 (BioGRID) [PMID 10611353].
PML interacts with NR3C1 (IntAct/BioGRID) [PMID 17239008, 20211142, 34795231]; NR4A1 (BioGRID/HPRD) [PMID 12032831]; NRBF2 (BioGRID) [PMID 10786636]; NRIP1 (BioGRID) [PMID 8887632, 10082574, 12503607, 12549917, 14581481, 25416956]; NSD1 (BioGRID) [PMID 23975195]; NSMCE2 (BioGRID) [PMID 17589526]; NTRK1 (BioGRID) [PMID 25921289]; NUDC (BioGRID) [PMID 34795231]; NUFIP2 (BioGRID/HPRD) [PMID 17000644, 34795231]; NUMBL (BioGRID) [PMID 34795231]; NUP50 (BioGRID) [PMID 34795231]; NUPR1 (BioGRID) [PMID 32780723]; OGDH (HPRD) [PMID 17000644]; OXSR1 (BioGRID) [PMID 34795231]; PADI3 (IntAct/BioGRID) [PMID 28514442, 33961781]; PAF1 (BioGRID) [PMID 34570619]; PAK1 (BioGRID) [PMID 34795231]; PAK2 (BioGRID) [PMID 34795231]; PAK5 (BioGRID) [PMID 31219614]; PALLD (BioGRID) [PMID 34795231]; PALM2AKAP2 (BioGRID) [PMID 34795231]; PAPOLG (BioGRID) [PMID 34795231]; PARK7 (BioGRID) [PMID 22683601]; PARP1 (BioGRID) [PMID 15808511, 34795231]; PARVA (BioGRID) [PMID 34795231].
PML interacts with PAWR (HPRD) [PMID 12717420]; PAXIP1 (HPRD) [PMID 11940591]; PBXIP1 (HPRD) [PMID 17000644]; PC (BioGRID) [PMID 34795231]; PCBD2 (IntAct/BioGRID) [PMID 20211142]; PCBP1 (BioGRID) [PMID 28963376]; PCCA (BioGRID) [PMID 34795231]; PCID2 (BioGRID) [PMID 34625711]; PCNP (BioGRID) [PMID 34795231]; PDLIM4 (BioGRID) [PMID 34795231]; PDS5A (BioGRID) [PMID 34795231]; PDSS1 (BioGRID) [PMID 34795231]; PER2 (IntAct/BioGRID) [PMID 22274616]; PHF21A (BioGRID) [PMID 34795231]; PHF3 (BioGRID) [PMID 34795231]; PHF8 (BioGRID) [PMID 20548336]; PHIP (BioGRID) [PMID 31753913]; PIAS1 (BioGRID) [PMID 22406621, 34795231]; PIAS2 (BioGRID) [PMID 21779164, 22406621, 34795231]; PIAS3 (BioGRID) [PMID 34795231]; PIAS4 (BioGRID) [PMID 34795231]; PICALM (BioGRID) [PMID 34795231]; PIGR (BioGRID) [PMID 34795231]; PIK3CG (BioGRID) [PMID 17595318]; PIK3R1 (BioGRID) [PMID 17595318].
PML interacts with PIN1 (IntAct/BioGRID) [PMID 15670742, 18039859, 20100838, 21840486, 22033920, 24586174]; PIP (BioGRID) [PMID 34795231]; PKDREJ (HPRD) [PMID 15017387]; PKM (BioGRID) [PMID 18298799, 34795231]; PKP3 (BioGRID) [PMID 30532072]; PLAGL1 (BioGRID) [PMID 20097304]; PLCG1 (BioGRID) [PMID 17419608]; PLEKHA4 (BioGRID) [PMID 31091453]; PLEKHF2 (BioGRID) [PMID 32296183]; PLOD3 (IntAct/BioGRID) [PMID 26496610]; PLSCR1 (IntAct/BioGRID) [PMID 21988832]; PMS1 (BioGRID) [PMID 34795231]; POLD3 (BioGRID) [PMID 34795231]; POLK (BioGRID) [PMID 34795231]; POLR2E (IntAct/BioGRID) [PMID 20211142]; POLR3F (HPRD) [PMID 12438698]; POP4 (BioGRID) [PMID 34795231]; POU2F1 (BioGRID) [PMID 10480874]; PPARG (IntAct/BioGRID) [PMID 20211142, 32296183, 32929351]; PPARGC1A (BioGRID) [PMID 26407237]; PPIL2 (BioGRID) [PMID 34795231]; PPP1CB (BioGRID) [PMID 34795231]; PPP1R10 (BioGRID) [PMID 34795231]; PPP1R13L (BioGRID) [PMID 34795231]; PPP1R2 (BioGRID) [PMID 34795231].
PML interacts with PPWD1 (BioGRID) [PMID 34795231]; PRAM1 (BioGRID) [PMID 21803845, 27419624]; PRAME (BioGRID) [PMID 16179254]; PRCC (BioGRID) [PMID 34795231]; PRDX1 (BioGRID) [PMID 34795231]; PRDX6 (BioGRID) [PMID 15604093]; PRKN (BioGRID) [PMID 35509820, 35987950]; PRMT1 (BioGRID) [PMID 34728620]; PRMT8 (BioGRID) [PMID 33961781]; PRPF18 (BioGRID) [PMID 34795231]; PRPF3 (BioGRID) [PMID 34795231]; PRPF4 (BioGRID) [PMID 34795231]; PRPF40A (BioGRID) [PMID 34795231]; PSMA3 (IntAct/BioGRID) [PMID 21988832]; PSMB7 (HPRD) [PMID 12438698]; PSMC3 (BioGRID) [PMID 34795231]; PSMC5 (BioGRID) [PMID 8598193, 8603043, 12503607, 19144644]; PSMD2 (BioGRID) [PMID 34795231]; PSME3 (IntAct/BioGRID) [PMID 19556897, 26186194, 28514442, 33961781, 34795231]; PSME3IP1 (BioGRID) [PMID 34795231]; PSPC1 (BioGRID) [PMID 30532072]; PTPN11 (BioGRID) [PMID 34046815]; PTPN14 (IntAct) [PMID 22898364]; PYCARD (IntAct/BioGRID) [PMID 24407287]; PYHIN1 (IntAct/BioGRID) [PMID 25665578].
PML interacts with QRICH1 (BioGRID) [PMID 34795231]; RAB11FIP5 (BioGRID) [PMID 34795231]; RAD51 (BioGRID) [PMID 21998700]; RAD54L2 (BioGRID) [PMID 34795231]; RANBP2 (BioGRID) [PMID 22155184]; RANGAP1 (BioGRID) [PMID 34795231]; RARA (BioGRID/HPRD) [PMID 10610177, 10882117, 10938104, 11050004, 12935927, 16432238 and 7 more]; RARB (BioGRID) [PMID 22022577, 28514442, 33961781]; RARG (BioGRID) [PMID 28514442, 33961781]; RB1 (BioGRID/HPRD) [PMID 9448006, 21205865]; RBCK1 (BioGRID) [PMID 15833741]; RBL2 (IntAct/BioGRID) [PMID 22002537]; RBM12 (BioGRID) [PMID 34795231]; RBM22 (BioGRID) [PMID 34795231]; RBM3 (BioGRID) [PMID 30532072]; RBM33 (HPRD) [PMID 17000644]; RBX1 (BioGRID) [PMID 18809579, 21840486]; RDX (BioGRID) [PMID 34795231]; RECQL (BioGRID) [PMID 34795231]; RELA (BioGRID/HPRD) [PMID 12540841, 25733689]; REPS1 (BioGRID) [PMID 34795231]; RFC4 (BioGRID) [PMID 18212063]; RFPL4B (BioGRID) [PMID 26186194]; RGPD3 (BioGRID) [PMID 34795231]; RIGI (BioGRID) [PMID 32513696].
PML interacts with RIN3 (BioGRID) [PMID 32552912]; RINT1 (BioGRID) [PMID 34795231]; RIPK1 (BioGRID) [PMID 35370472]; RLF (HPRD) [PMID 17000644]; RMI1 (BioGRID) [PMID 34795231]; RNF111 (IntAct/BioGRID) [PMID 22493164, 23530056]; RNF123 (IntAct/BioGRID) [PMID 28514442, 33961781]; RNF125 (IntAct/BioGRID) [PMID 22493164]; RNF169 (BioGRID) [PMID 34795231]; RNF20 (BioGRID) [PMID 34795231]; RNF4 (BioGRID) [PMID 15707587, 18408734, 18708055, 19380586, 21252943, 22388745 and 4 more]; RPAP3 (BioGRID) [PMID 34795231]; RPL11 (BIND/BioGRID/HPRD) [PMID 15195100, 23169665]; RPL5 (BioGRID) [PMID 23169665]; RPS27A (BioGRID) [PMID 30532072, 34795231]; RRM2 (BioGRID) [PMID 34795231]; RSL1D1 (BioGRID) [PMID 30532072]; RTF2 (BioGRID) [PMID 34795231]; RTN4 (BioGRID) [PMID 34795231]; RUNX1 (BioGRID) [PMID 15331439, 18073335]; RUNX2 (BioGRID) [PMID 15331439]; RUNX3 (BioGRID) [PMID 15331439]; RUVBL1 (BioGRID) [PMID 18087039]; RXRA (BioGRID) [PMID 1314167, 7705655, 9121466, 9415406, 9582446, 10610177 and 12 more]; RXRB (BioGRID) [PMID 15604093, 16189514, 21988832, 26871637, 28514442, 29892012 and 1 more].
PML interacts with RXRG (BioGRID) [PMID 15604093, 16189514, 21516116, 21988832, 25416956, 25910212 and 2 more]; S100A2 (BioGRID) [PMID 33961781]; S100A3 (BioGRID) [PMID 30532072]; S100A7 (BioGRID) [PMID 34795231]; S100B (BioGRID) [PMID 33961781]; SAFB (BioGRID) [PMID 34795231]; SAP130 (BioGRID) [PMID 18212063]; SAP25 (BioGRID) [PMID 16449650]; SART1 (BioGRID) [PMID 34795231]; SART3 (BioGRID) [PMID 34795231]; SATB1 (BioGRID) [PMID 17173041, 18408014]; SBNO1 (BioGRID) [PMID 34795231]; SDE2 (BioGRID) [PMID 34795231]; SEC16A (BioGRID) [PMID 34795231]; SEC22B (BioGRID) [PMID 34795231]; SEC24B (BioGRID) [PMID 34795231]; SELENBP1 (BioGRID) [PMID 30532072]; SENP1 (BioGRID) [PMID 21098080]; SENP2 (HPRD) [PMID 12419228]; SENP5 (BioGRID) [PMID 34795231]; SENP6 (BioGRID) [PMID 34795231]; SEPTIN2 (BioGRID) [PMID 34795231]; SEPTIN9 (BioGRID) [PMID 34795231]; SETDB1 (BioGRID) [PMID 21921037]; SETX (BioGRID) [PMID 34795231].
PML interacts with SF1 (BioGRID) [PMID 21360626, 34795231]; SFN (IntAct) [PMID 36931259]; SFPQ (BioGRID) [PMID 34795231]; SFXN3 (IntAct/BioGRID) [PMID 26496610]; SH3GL1 (IntAct/BioGRID) [PMID 21988832]; SIAH1 (BioGRID) [PMID 18073335]; SIAH2 (BioGRID) [PMID 14645235]; SIMC1 (BioGRID) [PMID 34795231]; SIN3A (BioGRID/HPRD) [PMID 11430826]; SIRT1 (IntAct/BioGRID) [PMID 12006491, 19934264]; SIRT6 (BioGRID) [PMID 34244565]; SKI (BioGRID/HPRD) [PMID 11430826, 16424870, 19341714]; SKIL (BioGRID) [PMID 19745809]; SKP1 (BioGRID) [PMID 18809579]; SLAIN2 (BioGRID) [PMID 34795231]; SLC1A2 (BioGRID) [PMID 17823119]; SLC1A5 (BioGRID) [PMID 34795231]; SLC3A2 (BioGRID) [PMID 34795231]; SLC4A1AP (BioGRID) [PMID 34795231]; SLF2 (BioGRID) [PMID 34795231]; SLTM (BioGRID) [PMID 34795231]; SLU7 (BioGRID) [PMID 34795231]; SLX4 (BioGRID) [PMID 34795231, 37071664]; SLX4IP (BioGRID) [PMID 34795231]; SMAD2 (BIND/BioGRID/HPRD) [PMID 15356634, 35831314].
PML interacts with SMAD3 (BIND/BioGRID/HPRD) [PMID 12527889, 15356634]; SMAP1 (BioGRID) [PMID 34795231]; SMARCA4 (BioGRID) [PMID 21360626]; SMARCD3 (BioGRID) [PMID 17363140]; SMC5 (BioGRID) [PMID 17589526]; SMC6 (BioGRID) [PMID 17589526]; SMCHD1 (BioGRID) [PMID 34795231]; SMTN (BioGRID) [PMID 34795231]; SNRNP40 (BioGRID) [PMID 18212063]; SNRNP70 (BioGRID) [PMID 30532072]; SNW1 (BioGRID) [PMID 19934264, 34795231]; SNX11 (IntAct/BioGRID) [PMID 26186194, 28514442, 33961781]; SP1 (BioGRID/HPRD) [PMID 9819401, 10361124, 18270252, 19401466, 21360626, 24728382]; SP100 (BioGRID) [PMID 9230084, 11112690, 21172801, 21779164, 24637324, 34795231]; SP2 (BioGRID) [PMID 34795231]; SP3 (BioGRID) [PMID 15494207]; SPAG9 (BioGRID) [PMID 34795231]; SPART (BioGRID) [PMID 34795231]; SPI1 (BioGRID) [PMID 20159610]; SPTA1 (BioGRID) [PMID 16889989]; SQSTM1 (IntAct/BioGRID) [PMID 21187718, 25973309, 26496610, 32802177]; SRC (BioGRID) [PMID 12612084, 17641689]; SRF (BioGRID/HPRD) [PMID 11641790, 12622724]; SRP54 (BioGRID) [PMID 34795231]; SRPRA (BioGRID) [PMID 34795231].
PML interacts with SSBP2 (IntAct) [PMID 20540776]; SSUH2 (BioGRID) [PMID 33961781]; STAM (BioGRID) [PMID 34795231]; STAT1 (BioGRID) [PMID 25733689, 25812002, 34795231]; STAT2 (BioGRID) [PMID 25812002]; STAT3 (BioGRID/HPRD) [PMID 12506013, 34795231]; STAU1 (BioGRID) [PMID 34795231]; STAU2 (BioGRID) [PMID 34795231]; STEEP1 (BioGRID) [PMID 34795231]; STRN (BioGRID) [PMID 34795231]; STX5 (BioGRID) [PMID 34795231]; SUGP1 (BioGRID) [PMID 34795231]; SUMO1 (BIND/IntAct/DIP/BioGRID/HPRD) [PMID 8806687, 9885291, 11948183, 17036045, 17081985, 17344210 and 9 more]; SUMO2 (BioGRID/HPRD) [PMID 9452416, 17000644, 21779164, 28851805, 34795231]; SUMO3 (BIND/IntAct/BioGRID/HPRD) [PMID 15576338, 15940266, 17000644, 21779164, 34795231]; SUPT20H (BioGRID) [PMID 34795231]; SUV39H1 (IntAct/BioGRID/HPRD) [PMID 16449642]; SUZ12 (IntAct/BioGRID) [PMID 17560333]; SWSAP1 (IntAct) [PMID 31665741]; SYMPK (BioGRID) [PMID 34795231]; SYNCRIP (BioGRID) [PMID 34795231]; SYNE1 (BioGRID) [PMID 19861416]; SYNE2 (BioGRID) [PMID 19861416]; SYNPO (BioGRID) [PMID 34795231]; SYNRG (BioGRID) [PMID 34795231].
PML interacts with TAB1 (BioGRID) [PMID 34795231]; TACC2 (BioGRID) [PMID 34795231]; TADA3 (BioGRID) [PMID 12235159, 20413580]; TAF4 (BioGRID) [PMID 34795231]; TAF6 (BioGRID) [PMID 34795231]; TAF9 (BioGRID) [PMID 34795231]; TARDBP (BioGRID) [PMID 34795231]; TARS1 (BioGRID) [PMID 34795231]; TBC1D14 (IntAct/BioGRID) [PMID 26496610]; TBC1D5 (BioGRID) [PMID 34795231]; TBL1XR1 (BioGRID) [PMID 16469706]; TBX2 (IntAct/BioGRID) [PMID 22002537]; TBX3 (BioGRID) [PMID 22002537, 34795231]; TCERG1 (BioGRID) [PMID 34795231]; TCF12 (BioGRID) [PMID 34795231]; TCF7L2 (BioGRID) [PMID 22155184]; TCTN3 (IntAct/BioGRID) [PMID 26496610]; TDG (BioGRID/HPRD) [PMID 12874288, 15569683, 17060459, 24394593]; TDP2 (BioGRID) [PMID 34795231]; TEKT4 (BioGRID) [PMID 25416956]; TERF2 (IntAct/BioGRID) [PMID 17589526, 18418389]; TERF2IP (IntAct/BioGRID) [PMID 21044950]; TERT (IntAct/BioGRID) [PMID 19567472]; TES (BioGRID) [PMID 28378594]; TET2 (IntAct/BioGRID) [PMID 29735542].
PML interacts with TFCP2 (BioGRID) [PMID 34795231]; TGFBR1 (BIND/HPRD) [PMID 15356634]; TGFBR2 (BIND/HPRD) [PMID 15356634]; TGIF1 (IntAct/BioGRID/HPRD) [PMID 16916642, 18511908]; THRA (HPRD) [PMID 10610177]; TIMM23 (IntAct/BioGRID) [PMID 26496610]; TIPARP (BioGRID) [PMID 35439318]; TJP1 (BioGRID) [PMID 34795231]; TLK1 (BioGRID) [PMID 34795231]; TLK2 (BioGRID) [PMID 34795231]; TLN1 (BioGRID) [PMID 34795231]; TMED7 (BioGRID) [PMID 33961781]; TMEM54 (BioGRID) [PMID 22982681]; TMOD3 (BioGRID) [PMID 34795231]; TMPO (BioGRID) [PMID 34795231]; TNIP1 (BioGRID) [PMID 19732752]; TNKS1BP1 (BioGRID) [PMID 34795231]; TNNC2 (BioGRID) [PMID 33961781]; TNRC6B (BioGRID) [PMID 34795231]; TOMM20 (IntAct/BioGRID) [PMID 26496610]; TOMM40 (HPRD) [PMID 17000644]; TOP2B (BioGRID) [PMID 18212063]; TOP3A (IntAct) [PMID 18418389]; TOPBP1 (BioGRID/HPRD) [PMID 12773567, 19023333]; TOPORS (BioGRID) [PMID 20188669, 35061896].
PML interacts with TP53 (IntAct/BioGRID/HPRD) [PMID 11025664, 11080164, 11704853, 12006491, 12915590, 14976551 and 6 more]; TP53BP1 (IntAct/BioGRID) [PMID 29656893, 31009828]; TP63 (BioGRID) [PMID 16007146]; TP73 (HPRD) [PMID 11832207]; TPD52L2 (BioGRID) [PMID 34795231]; TPI1 (BioGRID) [PMID 34795231]; TRIB3 (BioGRID) [PMID 28486108, 32929351]; TRIM22 (BioGRID) [PMID 28555140, 34795231]; TRIM24 (BioGRID/HPRD) [PMID 8598193, 9115274, 10610177, 12503607, 34795231]; TRIM25 (BioGRID) [PMID 29117863]; TRIM27 (IntAct/BioGRID/HPRD) [PMID 9570750, 10504338]; TRIM28 (BioGRID/HPRD) [PMID 12438698, 34795231]; TRIM32 (BioGRID) [PMID 21984809]; TRIM33 (BioGRID) [PMID 34795231]; TRIM37 (BioGRID) [PMID 33194618]; TRIM52 (BioGRID) [PMID 33961781]; TRIM66 (BioGRID) [PMID 31753913]; TRIM67 (BioGRID) [PMID 36215168]; TRIM69 (BioGRID/HPRD) [PMID 12837286]; TRIML2 (IntAct/BioGRID) [PMID 28514442, 33961781]; TRIP4 (BioGRID) [PMID 10454579]; TSR1 (HPRD) [PMID 17000644]; TUBA1C (BioGRID) [PMID 34795231]; TUBA3C (IntAct/BioGRID) [PMID 28514442, 33961781, 34795231]; TUBA3D (IntAct) [PMID 28514442].
PML interacts with TUBB (BioGRID) [PMID 34795231]; TUBB3 (BioGRID) [PMID 17239008]; TULP3 (IntAct/BioGRID) [PMID 28514442, 33187986, 33961781]; UBA52 (BioGRID) [PMID 34795231]; UBAP2L (BioGRID) [PMID 34795231]; UBB (BioGRID) [PMID 34795231]; UBC (IntAct/BioGRID) [PMID 21840486, 34795231]; UBE2I (IntAct/BioGRID) [PMID 9885291, 12641448, 15561718, 15809060, 17081986, 18691969 and 11 more]; UBE2U (IntAct/BioGRID) [PMID 19690564]; UBE3A (BioGRID) [PMID 16713569, 19325566, 33995501]; UBN1 (BioGRID) [PMID 34795231]; UBN2 (BioGRID) [PMID 34795231]; UBQLN1 (BioGRID) [PMID 20693704]; UHRF1 (BioGRID) [PMID 22945642]; UIMC1 (BioGRID) [PMID 34795231]; UPF1 (BioGRID) [PMID 34795231]; UQCRQ (IntAct/BioGRID) [PMID 26496610]; USF1 (BioGRID) [PMID 33961781]; USP10 (BioGRID) [PMID 34795231]; USP11 (BioGRID) [PMID 24487962]; USP7 (IntAct/BioGRID) [PMID 20719947, 21305000, 23208507, 26496610, 34795231]; VCP (BioGRID) [PMID 31700049]; VDAC2 (BioGRID) [PMID 31536960]; VDAC3 (BioGRID) [PMID 31536960]; VIM (BioGRID) [PMID 34795231].
PML interacts with VPS37A (BioGRID) [PMID 34795231]; VWA5A (BioGRID) [PMID 34795231]; WASHC2C (BioGRID) [PMID 34795231]; WBP11 (BioGRID) [PMID 34795231]; WDR45B (IntAct/BioGRID) [PMID 28514442, 33961781]; WDR5 (IntAct/BioGRID) [PMID 26496610]; WDR70 (BioGRID) [PMID 34795231]; WRN (BioGRID) [PMID 21639834]; WTIP (BioGRID) [PMID 20133701]; WWOX (BioGRID) [PMID 24550385]; XAB2 (BioGRID) [PMID 34795231]; XIAP (BioGRID) [PMID 33961781]; XRCC1 (BioGRID) [PMID 30260704]; YAP1 (BioGRID) [PMID 19111660]; YEATS2 (BioGRID) [PMID 34795231]; YOD1 (BioGRID) [PMID 35847510]; YTHDF2 (BioGRID) [PMID 34795231]; YTHDF3 (BioGRID) [PMID 34795231]; YWHAE (IntAct) [PMID 36931259]; YWHAZ (BioGRID) [PMID 34795231]; ZBTB16 (IntAct/BioGRID/HPRD) [PMID 9294197, 14521715]; ZBTB33 (BioGRID) [PMID 34795231]; ZBTB5 (BioGRID) [PMID 34795231]; ZC3H11A (BioGRID) [PMID 34795231]; ZC3HAV1 (BioGRID) [PMID 34795231].
PML interacts with ZFYVE9 (BIND/IntAct/BioGRID/HPRD) [PMID 15356634, 16916642, 18511908]; ZHX2 (BioGRID) [PMID 34795231]; ZMYM1 (BioGRID) [PMID 34795231]; ZMYM2 (BioGRID) [PMID 17027752, 25133527, 32891193]; ZMYM5 (BioGRID) [PMID 34795231]; ZNF106 (BioGRID) [PMID 34795231]; ZNF131 (BioGRID) [PMID 26841866]; ZNF148 (BioGRID) [PMID 34795231]; ZNF185 (BioGRID) [PMID 34795231]; ZNF207 (BioGRID) [PMID 34795231]; ZNF280A (BioGRID) [PMID 34795231]; ZNF280B (BioGRID) [PMID 34795231]; ZNF281 (BioGRID) [PMID 34795231]; ZNF318 (BioGRID) [PMID 34795231]; ZNF451 (BioGRID) [PMID 27343429]; ZNF506 (BioGRID) [PMID 16412420]; ZNF608 (BioGRID) [PMID 34795231]; ZNF609 (BioGRID) [PMID 34795231]; ZNF784 (BioGRID) [PMID 33961781]; ZNHIT6 (BioGRID) [PMID 34795231]; ZRANB1 (BioGRID) [PMID 35944360]; ZYX (BioGRID) [PMID 34795231]; ZZZ3 (BioGRID) [PMID 34795231].
PML is in a complex with SMAD2 (CORUM) [PMID 15356634]; SMAD3 (CORUM) [PMID 15356634]; ZFYVE9 (CORUM) [PMID 15356634]; ZMYM2 (CORUM) [PMID 17027752].